Organism: Homo sapiens
Source: Enrichr library PFOCR Pathways 2023
Set type: genes read from a pathway figure of a published paper
Resource: https://pfocr.wikipathways.org/

Genes (20):
BCL3 DDIT4 ETV3 GSK3B HGF HMOX1 IL10RA IL10RB IL20 IL22 IL22B LIF NFIL3 OSM SBNO2 SOCS3 STAT1 STAT3 TYK2 ZFP36

Gene list: PMC7037253 F2
Study: PMC7037253
